NCI-H322M
Homo sapiens, Harmonizome dataset COSMIC Cell Line Gene CNV Profiles

Human non-small cell lung cancer cell line. (BRENDA Tissue and Enzyme Source Ontology, BTO_0004182)

Set type: cell line
Association: gene-cell line associations by copy number variation of gene across cell lines
Measurement: copy number variation by microarray

High copy number (424):
ZNF141, ZNF592, ZNF876P, ABCA11P, ZNF721, SEC11A, SCAND2P, ZSCAN2, PIGG, ZNF732, WDR73, NMB, SNORD116-10, SNORD116-12, MKRN3, LOC440300, ADAMTS17, ALDH1A3, TBL2, LOC642423, SNURF, CHSY1, SH3GL3, SNORD116-5, SNORD116-28,
SPATA41, NIPA1, GOLGA8IP, GOLGA6L4, TRIM50, UBE2Q2P1, SPDYE7P, LOC283683, SNORD115-3, SNORD116-19, SNORD116-25, HERC2P2, SNORD115-2, PMS2P2, NSUN5, EFL1P1, GOLGA8EP, FZD9, SNORD116-18, CERS3, STAG3L3, DNM1P41, SPDYE8, SNORD116-16, POM121,
MIR4508, SNORD116-15, MIR4650-1, SNORD116-13, SNORD116-11, NSUN5P2, NDN, CYFIP1, TUBGCP5, MAGEL2, FKBP6, SNORD116-24, SNORD109B, SNORD116-1, LINC00933, SBDSP1, SNORD116-3, SNORD116-26, SNORD116-22, SNORD116-23, SNHG14, NPAP1, GTF2IRD2P1, BAZ1B, NCF1,
GOLGA8S, SNORD116-8, SNRPA1, NCF1B, SNORD115-1, SNORD116-2, SNORD116-4, LOC541473, ADAMTSL3, SNORD116-20, SELENOS, ASB7, SNRPN, PRKXP1, MLXIPL, LOC100093631, WHAMMP3, TRIM74, LINS1, NIPA2, BCL7B, TYW1B, SNORD116-29, PYDC1, BCKDK,
TMEM248, PWRN1, FUS, KCTD7, SLC5A2, COLEC11, STAG3L4, AHSP, LOC100507472, TRIM72, ALLC, PRSS36, LOC493754, ADI1, KAT8, GOLGA6L2, RNASEH1, PYCARD, PRSS8, ZNF843, COX6A2, LRRK1, TGFB1I1, ARMC5, SBDS,
RUSF1, ZNF267, CLUHP3, RPS7, RABGEF1, YBX3P1, GTF2IRD1P1, ITGAX, TRAPPC12, ITGAM, ITGAD, KRABD5, LINC00174, VKORC1L1, MIR4650-2, CCT6A2P, ASL, TYW1, GUSB, TPST1, PMS2P4, PCSK6, MYT1L, EIPR1, CRCP,
SACK1D, ZNF733P, SLC32A1, INTS4P2, ACTR5, DHX35, LOC100287834, TARS3, LOC441242, TM2D3, PPP1R16B, ZNF679, CCT6A3P, ZNF736, ZNF117, LOC339568, WBP11, LOC641746, ZNF138, H4C16, ZNF273, H2AJ, ERV3-1, ZNF680, ZNF92,
LOC100128885, TTI1, ZNF107, MGP, ERP27, TOP1, ARHGAP40, C12orf60, ADIG, VSTM2L, ART4, SMCO3, RERG, MAFB, ARHGDIB, PDE6H, CPNE1, STRAP, SPAG4, MANBAL, FER1L4, EPS8, ROMO1, RPN2, PTPRO,
RBM12, SKP1P2, ERGIC3, CTNNBL1, LOC100287792, NFS1, RPRD1B, GHRH, TGM2, SNORA71C, SNORA71B, LINC00489, BPI, LBP, SNORA71D, SRC, SNORA71A, LMO3, SNHG17, SNHG11, KIAA1755, RBM39, SLC15A5, DERA, RALGAPB,
CNBD2, SACK1C, PHF20, EIF6, GDF5, GDF5-AS1, PROCR, MMP24OS, MMP24, SCAND1, C20orf173, CEP250, NNAT, EDEM2, BLCAP, MIR499B, TRPC4AP, MIR499A, MYH7B, ACSS2, GSS, NCOA6, MIR644A, TP53INP2, HMGB3P1,
MAP1LC3A, DYNLRB1, GGT7, CDK14, FZD1, PIGU, ITCH, AKAP9, LRRD1, ANKIB1, CYP51A1, RBM48, MGC16142, GATAD1, ERVW-1, PEX1, KRIT1, FAM133B, MIR4283-1, CDK6, AGMO, THSD7A, SNORD56, DGKB, SNORA22,
PWRN2, GOLGA8DP, GOLGA6L1, ZNF595, ZNF718, SLC6A10P, LOC390705, TP53TG3B, MIR4275, MIR3914-1, MIR3914-2, TP53TG3D, TP53TG3, HERC2P4, GALNT17, CFHR3, CFHR1, IGH, PCDH7, FAM182A, CALN1, LOC100134868, NCOR1P1, MIR663A, FAM182B,
MIR4509-1, NANP, ZNF337, GUCY2C, PYGB, LOC284798, ENTPD6, NINL, GINS1, ABHD12, PLBD1, CHEK2P2, HERC2P3, ATF7IP, HERC2P7, GOLGA6L6, GOLGA8CP, AUTS2, PDZRN4, REREP3, MGST1, RERGL, CNTN1, PLCZ1, PIK3C2G,
CAPZA3, MIR3974, POTEB, NBEAP1, NF1P2, LOC727924, LOC646214, OR4N4, OR4N3P, OR4M2, CXADRP2, SLCO1C1, ALG10, AEBP2, PDE3A, LOC100506393, PLEKHA5, SLCO1B3, FGD4, SLCO1B1, SLCO1B7, IAPP, GOLT1B, RNU6-78P, PYROXD1,
RESF1, H3-5, RECQL, SLCO1A2, DNM1L, DENND5B-AS1, ETFBKMT, SYT10, PKP2, GYS2, AMN1, LDHB, INTS4, DDX11-AS1, DDX11, DENND5B, BICD1, TSPAN11, YARS2, OVOS2P, TMTC1, KCNJ8, FLJ13224, SINHCAF, LINC00941,
SNORA75, ERGIC2, FAR2, OVCH1-AS1, IPO8, OVCH1, CAPRIN2, ST8SIA1, ABCC9, CMAS, CCDC91, REP15, KLHL42, MRPS35, MANSC4, ETNK1, PPFIBP1, C2CD5, PTHLH, SMCO2, MED21, TM7SF3, BMAL2, C12orf71, FGFR1OP2,
INTS13, BHLHE41, STK38L, MIR920, RASSF8, RASSF8-AS1, MIR4302, SSPN, ITPR2, LINC00477, SOX5, BCAT1, LINC02909, IRAG2, ETFRF1, DNAI7, KRAS, IGHG1, IGHE, IGHD, ADAM6, FAM30A, LINC00226, SNORD112

Low copy number (26):
UGT2B28, MIR4473, MLLT3, MIR4474, MIR491, SNORA30, FOCAD, HACD4, IFNB1, IFNW1, IFNA21, IFNA4, IFNA17, IFNA16, IFNA10, IFNA7, IFNA14, IFNA22P, IFNA5, KLHL9, IFNA6, IFNA13, IFNA2, IFNA8, IFNA1,
IFNE
